# regulation of phosphatidylcholine catabolic process

Organism: Mus musculus
Source: Gene Ontology annotations
Aspect: biological process
Evidence codes: IMP mutant phenotype

Any process that modulates the rate, frequency or extent of phosphatidylcholine catabolism. Phosphatidylcholine catabolic processes are the chemical reactions and pathways resulting in the breakdown of phosphatidylcholines, any of a class of glycerophospholipids in which the phosphatidyl group is esterified to the hydroxyl group of choline.

Genes annotated directly (2):
- Ldlr (low density lipoprotein receptor): involved in, IMP PMID:18175806
- Scarb1 (scavenger receptor class B, member 1): involved in, IMP PMID:18175806

Further genes annotated to more specific terms (1):
- Apoc1 (apolipoprotein C-I)

Identifier: GO:0010899
Parent terms: is a regulation of phospholipid catabolic process; is a regulation of phosphatidylcholine metabolic process
Regulates: regulates phosphatidylcholine catabolic process
Child terms with annotated genes: negative regulation of phosphatidylcholine catabolic process (1)
